# autosomal dominant nocturnal frontal lobe epilepsy 5

Organism: Homo sapiens
Source: Rat Genome Database disease ontology annotations
Evidence codes: IAGP association of genotype and phenotype

An autosomal dominant nocturnal frontal lobe epilepsy that has material basis in heterozygous mutation in the KCNT1 gene on chromosome 9q34.

Genes annotated directly (3):
- KCNT1 (potassium sodium-activated channel subfamily T member 1): IAGP from OMIM; IAGP from ClinVar PMID:16199547; IAGP from ClinVar PMID:17576681; 20 more
- KCTD13 (potassium channel tetramerization domain containing 13): IAGP from ClinVar
- SPAG1 (sperm associated antigen 1): IAGP from ClinVar; IAGP from ClinVar PMID:24055112

Identifier: DOID:0060686
Synonyms: ENFL5; Epilepsy, Nocturnal Frontal Lobe, 5; Epilepsy, Nocturnal Frontal Lobe, Type 5
Parent terms: is a autosomal dominant nocturnal frontal lobe epilepsy
